Gene set: MIB complex
Species: Homo sapiens
Database: Harmonizome dataset GO Cellular Component Annotations 2025
Link: http://amigo.geneontology.org/amigo/term/GO:0140275
Set type: cellular component
Association: gene-cellular component associations from curated gene annotations
Measurement: association by literature curation

Genes (13):
CHCHD3, MICOS10, MICOS13, IMMT, HSPA9, APOO, DNAJC11, MTX3, MTX2, SAMM50, MTX1, CHCHD6, APOOL
